# 2-Detpq

Organism: Homo sapiens
Source: DSigDB
Evidence: PubChem bioassay activity

Targets (1):
- HTR6 (5-hydroxytryptamine receptor 6)
